Organism: Danio rerio
Source: FishEnrichr library GO Molecular Function 2018
Set type: genes annotated to a Gene Ontology molecular function

Genes (58):
- mmp14b (matrix metallopeptidase 14b (membrane-inserted))
- zgc:100868 (zgc:100868)
- lonp1 (lon peptidase 1, mitochondrial)
- si:rp71-45k5
- he1
- clpxa (caseinolytic mitochondrial matrix peptidase chaperone subunit Xa)
- psma6b (proteasome 20S subunit alpha 6b)
- psmb1 (proteasome 20S subunit beta 1)
- ace2 (angiotensin converting enzyme 2)
- ace (angiotensin I converting enzyme (peptidyl-dipeptidase A) 1)
- psmb3 (proteasome 20S subunit beta 3)
- psma8 (proteasome 20S subunit alpha 8)
- zgc:165423 (zgc:165423)
- psma6a (proteasome 20S subunit alpha 6a)
- psmb8a (proteasome 20S subunit beta 8A)
- psmb6 (proteasome 20S subunit beta 6)
- psma6l (proteasome 20S subunit alpha 6, like)
- psmb4 (proteasome 20S subunit beta 4)
- clpxb (caseinolytic mitochondrial matrix peptidase chaperone subunit Xb)
- eif3ha (eukaryotic translation initiation factor 3, subunit H, a)
- si:ch73-182e20
- psmb9a (proteasome 20S subunit beta 9a)
- yme1l1b (YME1-like 1b)
- psmd1 (proteasome 26S subunit, non-ATPase 1)
- psmb10 (proteasome 20S subunit beta 10)
- psma3 (proteasome 20S subunit alpha 3)
- adam8a (ADAM metallopeptidase domain 8a)
- tpp1 (tripeptidyl peptidase I)
- mbtps1 (membrane-bound transcription factor peptidase, site 1)
- tll1 (tolloid-like 1)
- si:dkeyp-93a5
- psmb12 (proteasome 20S subunit beta 12)
- brcc3 (BRCA1/BRCA2-containing complex, subunit 3)
- psmb7 (proteasome 20S subunit beta 7)
- psen2 (presenilin 2)
- zgc:114200 (zgc:114200)
- mmp14a (matrix metallopeptidase 14a (membrane-inserted))
- psma4 (proteasome 20S subunit alpha 4)
- hpxa (hemopexin a)
- mysm1 (Myb-like, SWIRM and MPN domains 1)
- psma5 (proteasome 20S subunit alpha 5)
- cops5 (COP9 signalosome subunit 5)
- psma2a (proteasome 20S subunit alpha 2a)
- mmp25b (matrix metallopeptidase 25b)
- psmb5 (proteasome 20S subunit beta 5)
- psmb11b (proteasome 20S subunit beta 11b)
- eif3hb (eukaryotic translation initiation factor 3, subunit H, b)
- hpxb (hemopexin b)
- prep (prolyl endopeptidase)
- yme1l1a (YME1-like 1a)
- psen1 (presenilin 1)
- aph1b (aph-1B gamma-secretase subunit)
- trappc12 (trafficking protein particle complex subunit 12)
- blmh (bleomycin hydrolase)
- psmb2 (proteasome 20S subunit beta 2)
- psma1 (proteasome 20S subunit alpha 1)
- f2 (coagulation factor II, thrombin)
- psmd14 (proteasome 26S subunit, non-ATPase 14)

Set: peptidase activity, acting on L-amino acid peptides (GO:0070011)
